Organism: Caenorhabditis elegans
Source: WormEnrichr library GO Biological Process AutoRIF
Set type: genes linked to the term through PubMed papers that mention both

Genes (68):
- apn-1 (Apurinic-apyrimidinic endonuclease)
- athp-2 (Bromodomain adjacent to zinc finger domain protein 1A)
- atx-2 (Ataxin-2 homolog;Sm domain-containing protein)
- brap-2 (BRCA1-associated protein homolog 2)
- brc-1 (Breast cancer type 1 susceptibility protein homolog;RING-type E3 ubiquitin transferase BRCA1)
- ced-13 (uncharacterized protein)
- cey-3 (CSD domain-containing protein)
- cgh-1 (ATP-dependent RNA helicase cgh-1)
- chk-1 (Serine/threonine-protein kinase chk-1)
- cosa-1 (Cyclin N-terminal domain-containing protein)
- daf-16 (Forkhead box protein O)
- daf-2 (Insulin-like receptor subunit beta;Protein kinase domain-containing protein;receptor protein-tyrosine kinase)
- ddb-1 (DNA damage-binding protein 1)
- dpy-27 (Chromosome condensation protein dpy-27)
- dsb-1 (Double-Strand Break factor)
- dsb-2 (Double-Strand Break factor)
- egl-1 (Programmed cell death activator egl-1)
- elt-2 (Transcription factor elt-2)
- exo-3 (DNA-(apurinic or apyrimidinic site) endonuclease;exodeoxyribonuclease III)
- fcd-2 (FANCD2)
- gen-1 (GEN1 Holliday junction resolvase homolog)
- glod-4 (Glyoxalase 1)
- ham-3 (SWI/SNF chromatin-remodeling accessory subunit 1)
- him-6 (RecQ-like DNA helicase blm-1)
- htp-3 (HORMA domain-containing protein)
- hus-1 (Checkpoint protein)
- jmjd-1.1 (JmjC domain-containing protein)
- jmjd-1.2 (JmjC domain-containing protein;Lysine-specific demethylase 7 homolog)
- kri-1 (FERM domain-containing protein)
- let-418 (Protein let-418)
- lig-4 (DNA ligase IV)
- lys-4 (LYSozyme)
- lys-9 (Glycoside hydrolase family 25 protein)
- mel-28 (Protein mel-28)
- mus-81 (Crossover junction endonuclease MUS81)
- mys-1 (Histone acetyltransferase Tip60 homolog)
- nth-1 (Endonuclease III homolog)
- oct-1 (Organic cation transporter 1)
- oct-2 (Major facilitator superfamily (MFS) profile domain-containing protein)
- pmk-1 (Mitogen-activated protein kinase pmk-1)
- png-1 (Peptide-N(4)-(N-acetyl-beta-glucosaminyl)asparagine amidase)
- polh-1 (DNA polymerase eta)
- polk-1 (DNA polymerase kappa)
- rad-23 (UV excision repair protein RAD23)
- rad-51 (DNA repair protein RAD51 homolog)
- rad-54.L (DNA repair and recombination protein RAD54-like)
- sao-1 (GYF domain-containing protein;Suppressor of aph-1)
- set-1 (Histone-lysine N-methyltransferase set-1;SET domain-containing protein)
- set-2 (Histone-lysine N-methyltransferase set-2)
- sgo-1 (Shugoshin)
- skn-1 (BZIP domain-containing protein;Protein skinhead-1)
- slr-2 (Synthetic with Lin-35/Rb)
- slx-1 (Structure-specific endonuclease subunit SLX1 homolog)
- smc-3 (Structural maintenance of chromosomes protein 3)
- smc-4 (Structural maintenance of chromosomes protein 4)
- smo-1 (Small ubiquitin-related modifier)
- sod-1 (Superoxide dismutase)
- spo-11 (DNA topoisomerase (ATP-hydrolyzing);Meiotic recombination protein spo-11)
- spr-5 (Lysine-specific histone demethylase 1)
- sun-1 (Sun domain-containing protein 1)
- swsn-2.2 (SWI/SNF chromatin-remodeling accessory subunit 2)
- tcer-1 (Transcription elongation regulator 1;WW domain-containing protein)
- wrn-1 (ATP-dependent helicase wrn-1)
- xnd-1 (X chromosome NonDisjunction factor)
- xpa-1 (XPA C-terminal domain-containing protein)
- xpc-1 (XPC (Xeroderma Pigmentosum group C) DNA repair gene homolog)
- xpf-1 (DNA repair endonuclease XPF)
- ztf-8 (C2H2-type domain-containing protein)

Gene list: regulation of DNA repair (GO:0006282)
